Structure: eye
Organism: Drosophila melanogaster
Source: Alliance of Genome Resources curated wild-type expression
A bilaterally paired compound sense organ of the adult head that functions in visual perception.
Identifier: FBbt:00004508
Parent terms: is a adult sense organ; is a photoreceptor; is a external compound sense organ; is a anterior ectoderm derivative; is a ventral ectoderm derivative; part of adult head
Child terms with annotated genes: interommatidial bristle (13); retina (263)

Genes expressed here (127):
- alphaTub84B (alpha-Tubulin at 84B): (adult stage, in situ reporter) PMID:8065369
- amn (amnesiac): (adult stage, in situ reporter) PMID:22323813
- Ank2 (Ankyrin 2): (adult stage, microarray) PMID:14963491
- Arr1 (Arrestin 1): (adult stage, microarray) PMID:14963491
- Arr2 (Arrestin 2): (adult stage, microarray) PMID:14963491
- Atg1 (Autophagy-related 1): (adult stage, immunohistochemistry) PMID:18636236
- Balat (Beta-alanine transporter): (adult stage, microarray) PMID:14963491
- bdl (borderless): (adult stage, microarray) PMID:14963491
- CaMKI (Calcium/calmodulin-dependent protein kinase I): (adult stage, northern) PMID:9813038
- CaMKII (Calcium/calmodulin-dependent protein kinase II): (adult stage, in situ reporter) PMID:22323813
- Cbp53E (Calbindin 53E): (adult stage, microarray) PMID:14963491
- Cds (CDP-diacylglycerol synthase): (adult stage, microarray) PMID:14963491
- cer (crammer): (adult stage, in situ reporter) PMID:22323813
- CG10257 (uncharacterized protein): (adult stage, microarray) PMID:14963491
- CG12020 (uncharacterized protein): (adult stage, microarray) PMID:14963491
- CG13409 (uncharacterized protein): (adult stage, microarray) PMID:14963491
- CG14464 (uncharacterized protein): (adult stage, microarray) PMID:14963491
- CG15891 (uncharacterized protein): (adult stage, microarray) PMID:14963491
- CG17739 (uncharacterized protein): (adult stage, microarray) PMID:14963491
- CG33061 (uncharacterized protein): (adult stage, microarray) PMID:14963491
- CG4306 (uncharacterized protein): (adult stage, microarray) PMID:14963491
- CG4686 (uncharacterized protein): (adult stage, microarray) PMID:14963491
- CG6656 (uncharacterized protein): (adult stage, microarray) PMID:14963491
- CG6870 (uncharacterized protein): (adult stage, microarray) PMID:14963491
- CG6983 (uncharacterized protein): (adult stage, microarray) PMID:14963491
- CG7059 (uncharacterized protein): (adult stage, microarray) PMID:14963491
- CG7135 (uncharacterized protein): (adult stage, microarray) PMID:14963491
- CG7220 (uncharacterized protein): (adult stage, microarray) PMID:14963491
- CG8483 (uncharacterized protein): (adult stage, microarray) PMID:14963491
- CG9150 (uncharacterized protein): (adult stage, microarray) PMID:14963491
- CG9171 (uncharacterized protein): (adult stage, microarray) PMID:14963491
- CG9427 (uncharacterized protein): (adult stage, microarray) PMID:14963491
- ChAT (Choline acetyltransferase): (adult stage, in situ reporter) PMID:22323813
- Cpr49Ag (Cuticular protein 49Ag): (adult stage, microarray) PMID:14963491
- Cpr57A (Cuticular protein 57A): (adult stage, microarray) PMID:14963491
- Cpr72Ec (Cuticular protein 72Ec): (adult stage, microarray) PMID:14963491
- Crys (Crystallin): (adult stage, in situ reporter) PMID:19718746
- Culd (CUB and LDLa domain): (adult stage, microarray) PMID:14963491
- CYLD (Cylindromatosis): (adult stage, immunohistochemistry) PMID:17553907
- dan (distal antenna): (pharate adult stage, in situ reporter) PMID:15162514
- danr (distal antenna-related): (pharate adult stage, in situ reporter) PMID:15162514
- Ddc (Dopa decarboxylase): (adult stage, in situ reporter) PMID:22323813
- dyw (daywake): (adult stage, microarray) PMID:14963491
- Eaat2 (Excitatory amino acid transporter 2): (adult stage, microarray) PMID:14963491
- Ekar (Eye-enriched kainate receptor): (adult stage, microarray) PMID:14963491
- elav (embryonic lethal abnormal vision): (pharate adult stage P9, immunohistochemistry) PMID:1716300; (adult stage, in situ reporter) PMID:18245337; 2 more
- Ets96B (Ets96B): (adult stage, in situ reporter) PMID:27280443
- ey (eyeless): (adult stage, in situ reporter) PMID:22323813
- eys (eyes shut): (adult stage, in situ reporter) PMID:26102525
- Fbxl4 (F box and leucine-rich-repeat gene 4): (adult stage, microarray) PMID:14963491
- FER (FER tyrosine kinase): (adult stage, microarray) PMID:14963491
- Fs (Follistatin): (adult stage, microarray) PMID:14963491
- fw (furrowed): (adult stage, in situ reporter) PMID:10781948
- Gad1 (Glutamic acid decarboxylase 1): (adult stage, in situ reporter) PMID:22323813
- Galphaq (G protein alpha subunit q): (adult stage, immunohistochemistry) PMID:7946351; (adult stage, RT-PCR) PMID:8901571; 1 more
- Galphas (G protein alpha subunit s): (adult stage, northern) PMID:2498884
- Gbeta76C (G protein beta subunit 76C): (adult stage, immunohistochemistry) PMID:1910788; (adult stage, northern) PMID:1910788; 1 more
- Ggamma30A (G protein gamma subunit 30A): (adult stage, microarray) PMID:14963491
- HisCl1 (Histamine-gated chloride channel subunit 1): (adult stage, microarray) PMID:14963491
- Hk (Hyperkinetic): (adult stage, microarray) PMID:14963491
- Hn (Henna): (adult stage, in situ reporter) PMID:22323813
- inaC (inactivation no afterpotential C): (adult stage, microarray) PMID:14963491; (adult stage, northern) PMID:2720775; 1 more
- inaD (inactivation no afterpotential D): (adult stage, microarray) PMID:14963491
- inaF-D (inaF-D): (adult stage, northern) PMID:10557345; (adult stage, microarray) PMID:14963491
- Itpr (Inositol 1,4,5,-trisphosphate receptor): (adult stage, RNA in situ) PMID:1338312
- Jhbp2 (Juvenile hormone binding protein 2): (adult stage, microarray) PMID:14963491
- ktub (king tubby): (adult stage, western) PMID:23228091
- laza (lazaro): (adult stage, microarray) PMID:14963491
- lectin-28C (lectin-28C): (adult stage, microarray) PMID:14963491
- loqs (loquacious): (adult stage, microarray) PMID:14963491
- Mppe (Metallophosphoesterase): (adult stage, microarray) PMID:14963491
- mre11 (meiotic recombination 11): (adult stage, microarray) PMID:14963491
- MsrA (Methionine sulfoxide reductase A): (adult stage, microarray) PMID:14963491
- NaCP60E (Na channel protein 60E): (adult stage, immunohistochemistry) PMID:12488978
- Nckx30C (Nckx30C): (adult stage, northern) PMID:10545508
- ninaA (neither inactivation nor afterpotential A): (adult stage, microarray) PMID:14963491
- ninaB (neither inactivation nor afterpotential B): (adult stage, microarray) PMID:14963491
- ninaC (neither inactivation nor afterpotential C): (adult stage, microarray) PMID:14963491
- ninaE (neither inactivation nor afterpotential E): (adult stage, microarray) PMID:14963491; (adult stage, in situ reporter) PMID:10231393; 1 more
- norpA (no receptor potential A): (adult stage, western) PMID:8340420; (adult stage, microarray) PMID:14963491
- ort (ora transientless): (adult stage, microarray) PMID:14963491
- para (paralytic): (adult stage, transcript expression) PMID:8387373
- per (period): (adult stage, in situ reporter) PMID:22323813
- PGRP-LA (Peptidoglycan recognition protein LA): (adult stage, RT-PCR) PMID:23922788
- PIP4K (Phosphatidylinositol 5-phosphate 4-kinase): (adult stage, RT-PCR) PMID:25633995
- PIP5K59B (Phosphatidylinositol 4-phosphate 5-kinase 59B): (adult stage, RT-PCR) PMID:25633995
- Pis (Phosphatidylinositol synthase): (adult stage, microarray) PMID:14963491; (adult stage, northern) PMID:14963491
- pkm (Pinkman): (adult stage, microarray) PMID:14963491; (adult stage, RNA in situ) PMID:14963491
- Pkn (Protein kinase N): (adult stage, microarray) PMID:14963491
- ple (pale): (adult stage, in situ reporter) PMID:22323813
- Pph13 (PvuII-PstI homology 13): (adult stage, RNA in situ) PMID:10525194; (adult stage, microarray) PMID:14963491
- PQBP1 (Poly-glutamine tract binding protein 1): (adult stage, microarray) PMID:14963491
- Prx6c (Peroxiredoxin 6c): (adult stage, microarray) PMID:14963491
- Rab14 (Rab14): (adult stage, microarray) PMID:14963491
- Rab32 (Rab32): (adult stage, microarray) PMID:14963491; (adult stage, northern) PMID:14963491
- Rbp9 (RNA-binding protein 9): (adult stage, microarray) PMID:14963491
- rdgA (retinal degeneration A): (adult stage, microarray) PMID:14963491; (adult stage, northern) PMID:8248222
- rdgC (retinal degeneration C): (adult stage, microarray) PMID:14963491
- rdhB (retinol dehydrogenase B): (adult stage, microarray) PMID:14963491
- rdo (reduced ocelli): (adult stage, microarray) PMID:14963491
- Rh2 (Rhodopsin 2): (adult stage, microarray) PMID:14963491
- Rh3 (Rhodopsin 3): (adult stage, RNA in situ) PMID:2968518; (adult stage, microarray) PMID:14963491
- Rh4 (Rhodopsin 4): (adult stage, RNA in situ) PMID:2968518; (adult stage, microarray) PMID:14963491
- Rh5 (Rhodopsin 5): (adult stage, microarray) PMID:14963491
- Rh6 (Rhodopsin 6): (adult stage, microarray) PMID:14963491
- RhoGDI (RhoGDI): (adult stage, microarray) PMID:14963491
- rtp (retinophilin): (adult stage, microarray) PMID:14963491
- sas (stranded at second): (adult stage, RNA in situ) PMID:1339334
- se (sepia): (adult stage, microarray) PMID:14963491
- Sema1a (Semaphorin 1a): (third instar larval stage, immunohistochemistry) PMID:16611816
- Sidpn (similar to Deadpan): (adult stage, microarray) PMID:14963491
- Slob (Slowpoke binding protein): (adult stage, microarray) PMID:14963491
- SmydA-8 (SET and MYND domain containing, arthropod-specific, member 8): (adult stage, microarray) PMID:14963491
- STUB1 (STIP1 homology and U-box containing protein 1): (adult stage, microarray) PMID:14963491
- t (tan): (adult stage, microarray) PMID:14963491
- Ten-m (Tenascin major): (pupal stage, immunohistochemistry) PMID:8070401
- teq (Tequila): (adult stage, microarray) PMID:14963491
- Thor (thor): (adult stage, in situ reporter) PMID:8725239
- tim (timeless): (adult stage, in situ reporter) PMID:22323813
- Tmx3 (Thioredoxin-related transmembrane protein 3): (adult stage, microarray) PMID:14963491
- trp (transient receptor potential): (adult stage, microarray) PMID:14963491; (adult stage, RNA in situ) PMID:3933112; 1 more
- trpl (transient receptor potential-like): (adult stage, western) PMID:24013593; (adult stage, microarray) PMID:14963491
- Tsp42Ej (Tetraspanin 42Ej): (adult stage, microarray) PMID:14963491; (adult stage, northern) PMID:14963491
- und (uninitiated): (adult stage, microarray) PMID:14963491
- Usp8 (Ubiquitin specific protease 8): (adult stage, microarray) PMID:14963491
- VGlut (Vesicular glutamate transporter): (adult stage, in situ reporter) PMID:22323813
- wgn (wengen): (third instar larval stage, western) PMID:23544124

Further genes annotated to more specific terms (231):
14-3-3zeta Abi Act5C Actbeta Amph aop aos aPKC Appl ara arm ato Atpalpha B-H1 B-H2 bbg Bdbt ben Bgb bi bif boss brp Bsg Cad99C
CadN Calx CanA-14F CanB CanB2 caps CarT caup cdi CG14160 CG15522 CG7985 chp cindr ck Clk Cngl Cpn Cpr66D crb crp cry Csp ct CtsL1
da dac Delta Dg Dgk dlg1 Dlip3 dpr1 dpr11 drd dve e E(spl)m8-HLH E(spl)mdelta-HLH ec Egfr Eip93F emc Eps-15 ewg faf Fas2 Fatp1 Fmr1 fra
ft ftz-f1 fusl fwe fz3 Galphai Gdap1 Gga gl GLaz gogo Gprk1 Gprk2 Gyc76C Gycalpha99B hbs Hdc hth Ih Ipp jeb Jra js jub Kap-alpha3
Khc kirre kis klg klu kst lama lilli lz mats mbl Mcm2 melt mir-1000 mir-210 mir-263b mir-bft Mlf Mmp2 mnb morgue mri mspo Myo61F nonA
nrv1 nrv3 Nrx-1 oc onecut par-6 Patj Pdfr Pect pHCl-1 Pkc53E PlexA pnt primo-1 primo-2 PRL-1 pros Psn psq qtc Rab1 Rab10 Rab11 Rab18 Rab19
Rab2 Rab23 Rab27 Rab3 Rab30 Rab35 Rab39 Rab4 Rab5 Rab6 Rab7 Rab8 Rab9 RabX1 RabX4 RabX5 RabX6 Rala RasGAP1 rb Rdl retinin Rh7 rho Rich
ro robo3 rst run rut S salm Sans santa-maria sca Scgbeta sdk sdt SecCl sens seq sev shg shi sina SK sktl Smr sNPF sns
so sona spg spi spin Spred SREBP ss stan Su(H) sv svp Syn Synj tau tgo Torsin Trl trn ttk uzip veli verm vnd w
waw Wnt4 wts X11L Xpac Xport-A
